GO term: positive regulation of mitochondrial translation
Species: Canis lupus familiaris
Database: Gene Ontology annotations
Description: Any process that activates or increases the frequency, rate or extent of the chemical reactions and pathways resulting in the formation of proteins by the translation of mRNA in a mitochondrion.
Identifier: GO:0070131
Synonyms: positive regulation of mitochondrial protein anabolism; positive regulation of mitochondrial protein biosynthesis; positive regulation of mitochondrial protein formation; positive regulation of mitochondrial protein synthesis
Parent terms: is a positive regulation of translation; is a regulation of mitochondrial translation
Regulates: positively regulates mitochondrial translation
Aspect: biological process
Evidence codes: IBA biological aspect of ancestor; IEA electronic annotation; ISS sequence or structural similarity

Genes annotated directly (4):
- RMND1 (required for meiotic nuclear division 1 homolog): involved in, IBA; IEA
- SLC6A6 (solute carrier family 6 member 6): involved in, IEA; ISS
- TACO1 (translational activator of cytochrome c oxidase I): involved in, IBA; IEA
- TRUB2 (TruB pseudouridine synthase family member 2): involved in, IBA; IEA

Genes annotated directly: involved in, IEA (6):
NFAT5 TRMT10C RPUSD4 RPUSD3 FASTKD3 RCC1L
